Organism: Rattus norvegicus
Source: Rat Genome Database disease ontology annotations
Evidence codes: ISO sequence orthology

Genes annotated directly (2):
- Max (MYC associated transcriptional regulator X): ISO from ClinVar PMID:11031250
- Pik3ca (phosphatidylinositol-4,5-bisphosphate 3-kinase, catalytic subunit alpha): ISO from ClinVar PMID:15016963

Disease: immature teratoma of ovary
A malignant ovarian germ cell neoplasm that is a teratoma containing variable amounts of immature (typically primitive/embryonal neuroectodermal) tissues, including, in its most primitive forms, embryoid bodies.
Identifier: DOID:6331
Synonyms: malignant teratoma of ovary; ovarian immature teratoma; ovarian malignant teratoma
Parent terms: is a malignant ovarian germ cell neoplasm; is a malignant teratoma
